BIOCARTA_RB_PATHWAY
Rattus norvegicus, MSigDB C2, Enrichment Map gene sets

Note: members projected from human orthologs

Genes (13):
Atm Cdc25a Cdc25b Cdc25c Cdk1 Cdk2 Cdk4 Chek1 Myt1 Rb1 Tp53 Wee1 Ywhah
